Organism: Homo sapiens
Source: MSigDB 2026.2.Hs, GO biological process

Members (112):
- ANG (angiogenin)
- FCN2 (ficolin 2)
- TNFRSF14 (TNF receptor superfamily member 14)
- SSC5D (scavenger receptor cysteine rich family member with 5 domains)
- GPR15LG (G protein-coupled receptor 15 ligand)
- RNASE3 (ribonuclease A family member 3)
- CASP4 (caspase 4)
- DEFA1B (defensin alpha 1B)
- DEFA6 (defensin alpha 6)
- MBL2 (mannose binding lectin 2)
- NLRP6 (NLR family pyrin domain containing 6)
- LYG2 (lysozyme g2)
- RNASE4 (ribonuclease A family member 4)
- RARRES2 (retinoic acid receptor responder 2)
- GBP7 (guanylate binding protein 7)
- PGLYRP3 (peptidoglycan recognition protein 3)
- IL6 (interleukin 6)
- CTSG (cathepsin G)
- DROSHA (drosha ribonuclease III)
- NPY (neuropeptide Y)
- RNASE8 (ribonuclease A family member 8)
- PLA2G2A (phospholipase A2 group IIA)
- H2BC11 (H2B clustered histone 11)
- DEFB118 (defensin beta 118)
- DEFB136 (defensin beta 136)
- H2BC7 (H2B clustered histone 7)
- DEFA3 (defensin alpha 3)
- ADM (adrenomedullin)
- LALBA (lactalbumin alpha)
- DEFB104A (defensin beta 104A)
- CALCA (calcitonin related polypeptide alpha)
- SPRR2A (small proline rich protein 2A)
- FAU (FAU ubiquitin like and ribosomal protein S30 fusion)
- ADAM17 (ADAM metallopeptidase domain 17)
- TRAV27 (T cell receptor alpha variable 27)
- GBP2 (guanylate binding protein 2)
- VIP (vasoactive intestinal peptide)
- APP (amyloid beta precursor protein)
- DCD (dermcidin)
- RNASE7 (ribonuclease A family member 7)
- DMBT1 (deleted in malignant brain tumors 1)
- ROMO1 (reactive oxygen species modulator 1)
- DEFB114 (defensin beta 114)
- DEFB119 (defensin beta 119)
- DEFB104B (defensin beta 104B)
- HAMP (hepcidin antimicrobial peptide)
- HMGB2 (high mobility group box 2)
- IL18R1 (interleukin 18 receptor 1)
- DEFB106B (defensin beta 106B)
- RNASE10 (ribonuclease A family member 10 (inactive))
- H2BC6 (H2B clustered histone 6)
- IL6R (interleukin 6 receptor)
- DEFA5 (defensin alpha 5)
- IL7R (interleukin 7 receptor)
- RNASE9 (ribonuclease A family member 9 (inactive))
- IL17A (interleukin 17A)
- MPEG1 (macrophage expressed 1)
- RNASE13 (ribonuclease A family member 13 (inactive))
- LYZ (lysozyme)
- IL12A (interleukin 12A)
- RPL39 (ribosomal protein L39)
- DEFB106A (defensin beta 106A)
- GBP4 (guanylate binding protein 4)
- PLA2G1B (phospholipase A2 group IB)
- CHGA (chromogranin A)
- MYD88 (MYD88 innate immune signal transduction adaptor)
- DEFB4A (defensin beta 4A)
- LBP (lipopolysaccharide binding protein)
- H2BC8 (H2B clustered histone 8)
- RNASE6 (ribonuclease A family member 6)
- DEFB1 (defensin beta 1)
- RNASE11 (ribonuclease A family member 11 (inactive))
- LCE3B (late cornified envelope 3B)
- REG3G (regenerating family member 3 gamma)
- IL17F (interleukin 17F)
- MR1 (major histocompatibility complex, class I-related)
- PGLYRP4 (peptidoglycan recognition protein 4)
- TAC1 (tachykinin precursor 1)
- LYG1 (lysozyme g1)
- PPP1R11 (protein phosphatase 1 regulatory inhibitor subunit 11)
- IL18RAP (interleukin 18 receptor accessory protein)
- CAMP (cathelicidin antimicrobial peptide)
- PGLYRP1 (peptidoglycan recognition protein 1)
- H2BC10 (H2B clustered histone 10)
- RNASE12 (ribonuclease A family member 12 (inactive))
- H2BC12 (H2B clustered histone 12)
- TIRAP (TIR domain containing adaptor protein)
- DEFA1 (defensin alpha 1)
- DEFA4 (defensin alpha 4)
- H2BC12L (H2B clustered histone 12 like)
- IL18 (interleukin 18)
- DEFB103A (defensin beta 103A)
- RNASE1 (ribonuclease A family member 1, pancreatic)
- KRT6A (keratin 6A)
- H2BC4 (H2B clustered histone 4)
- HLA-A (major histocompatibility complex, class I, A)
- GSDMD (gasdermin D)
- CRP (C-reactive protein)
- FGR (FGR proto-oncogene, Src family tyrosine kinase)
- PGLYRP2 (peptidoglycan recognition protein 2)
- IL1B (interleukin 1 beta)
- B2M (beta-2-microglobulin)
- HAVCR2 (hepatitis A virus cellular receptor 2)
- LCE3C (late cornified envelope 3C)
- HLA-E (major histocompatibility complex, class I, E)
- LCE3A (late cornified envelope 3A)
- DEFB103B (defensin beta 103B)
- GBP6 (guanylate binding protein family member 6)
- TLR2 (toll like receptor 2)
- DEFB128 (defensin beta 128)
- STAB2 (stabilin 2)
- H2BC21 (H2B clustered histone 21)

Gene set: GOBP_DEFENSE_RESPONSE_TO_GRAM_POSITIVE_BACTERIUM
defense response to Gram-positive bacterium
Exact source: GO:0050830
